Transcription factor: ZNF626 (zinc finger protein 626)
Species: Homo sapiens
Database: ChEA3 tissue library, innate immunity
Content: genes co-expressed with the factor in samples of this tissue

Co-expressed genes (300):
ICA1L ZNF599 DIPK2B TRIM61 CD160 RP11-551L14.4 BBIP1 CYP27C1 IGKJ4 PLA2G4D RP11-386I23.1 PDE6A EYS ACSM3 ZSCAN12 ZNF726 ABRAXAS1 COA1 ZNF99 ATP1A4 CTD-2192J16.17 SHISAL2A NOX4 SLC5A5 KCNA7
EML6 CTCFL CRIPTO PAEP LRRC74B DCDC1 CCDC32 SPATA31C1 CABP4 USHBP1 AL353662.1 GALNTL5 C12orf60 C12orf42 RSPH10B PCDHGA8 OPRD1 IGKJ3 KIR3DX1 HNF4A RPUSD4 RP11-34P1.1 NRIP2 ASB4 MEIOC
RPL39P36 OAZ3 OFCC1 RASSF6 RP11-226E21.4 FAM9B ZNF136 LDHAL6A OLA1P3 S1PR1 RTKN2 C2orf81 RP13-130D24.1 ZNF493 ZNF583 IGKJ5 AMER3 ZNF429 AC136289.1 RP11-452D2.2 RP11-648O15.1 GALR1 CEACAM5 NOL9 CCDC38
ERN2 CTA-313A17.2 RSPH10B2 CRYZL1 AL132640.1 GLRA3 RP11-9J18.1 FOXI3 SLC30A10 PIGL IHO1 CCNB3P1 ZBTB24 CTD-2369P2.10 LGI1 PLPP2 ZNF33B FKBP9P1 MTCO3P21 RPS6P20 IZUMO2 KASH5 AC016712.1 ZRANB3 RPSAP76
ACTL11P LRRC10 ARHGAP42P5 ZMYM1 MTND5P19 CCDC83 TMEM40 ZYG11A CNGA1 ZDHHC23 PCDHB11 TTC21A DMRT1 NWD1 RPL9P3 RP1 ZNF490 EFCAB10 RP11-161H23.8 ELK4 CCL28 ADGRD2 C4BPB ZNF566 ARL17B
MTND5P9 CH17-472G23.2 C4BPA AC233755.2 UBTFL1 AICDA FER1L5 RP11-737O24.3 ACSM1 EEF1DP1 C2orf15 RPS2P45 MYPN C10orf143 MOBP DNAJC22 C8orf34 CFAP221 XXBAC-B33L19.15 ELAPOR1 RP11-44D5.1 PACRGL IGHM GLYATL1P2 CATSPERG
DSG1 PSMD10P1 RP11-159F24.2 GLRA1 ADH1C AC009961.5 RP13-1056D16.2 ACSBG1 EFCAB6 ARL9 IGKV3-11 RPL18AP15 CFL1P5 SLC30A2 GS1-124K5.2 NAPSA TFAP2E STMND1 SERPINA10 ELF3 CEACAMP3 IGHJ4 RP11-646I6.3 SACK1F RP11-313J2.1
RP11-314N13.10 RP11-156G14.6 CFAP97D1 RP11-201O14.1 AL365202.1 CCDC198 FAM27D1 RPL23AP75 PABPC1P6 TENT5C IGHV3-20 CRYBA1 OR1E1 CTD-2350C19.5 ENPP6 PABPC1P12 ZNF273 ERVMER34-1 RP11-241F15.1 CTD-2611O12.6 SETP10 RP11-1217F2.22 SEC14L3 BCO1 ZNF439
LRRC37A11P POLN AL355480.1 AC002310.10 RP11-1348G14.1 PABPC1P13 CTD-3018O17.5 AC093166.2 PABPC1P8 OR4C9P RP11-10F11.3 RP11-93I21.2 PABPC1P9 CTC-352P4.1 UBTFL5 RP11-395P16.1 SEC14L6 SYNE4 FAM218A TLL2 RP11-674I16.2 ZNF19 PCNAP3 BORCS8 SLC14A2
NRAP IGHEP2 B3GALT5 DGKB AC007326.1 ZNF549 VSX1 RP11-822E23.6 PLIN1 RBM11 RP11-177B4.1 ZNF440 IGKV3D-11 KLC3 ZNF969P KCNV1 HSD17B2 GTF2IRD2 HSD11B1L PAX5 LLNLR-285B5.1 CHMP1B2P ANKRD20A19P POU2AF1 DRC8
ZNF665 PROM2 SULT1E1 C8orf44 TPH1 MIXL1 HYKK GRM6 SLC27A5 ACSM2B RP11-163E9.1 MS4A10 MRPS17P1 PSMC1P5 KLB RBM15 SCLT1 TBC1D29P PGBD1 TTPAL KB-1027C11.4 PATJ RP11-278C7.1 CFAP100 FDPSP8
DLEU1 RPS3AP44 RMDN1 HMGB1P39 HSPE1P27 RP11-15B24.5 FSD2 RP11-333E13.4 RP11-58E21.1 CRX C6orf141 TAMM41 TPD52L1 TSPAN10 ATP5MGL ZNF793 SLCO1A2 AC004381.8 PGCKA1 ADAMTS6 RP11-307A17.2 AP4M1 FRMD1 RPP40 WNT7B
